# primary pigmented nodular adrenocortical disease 4

Organism: Danio rerio
Source: Alliance of Genome Resources disease annotations
Evidence codes: IEA electronic annotation

A primary pigmented nodular adrenocortical disease that has material basis in duplication on chromosome 19p13 that includes the PRKACA gene.

Associated genes (2):
- prkacaa (protein kinase, cAMP-dependent, catalytic, alpha, genome duplicate a): implicated via orthology, IEA based on PRKACA (Hsa)
- prkacab (protein kinase, cAMP-dependent, catalytic, alpha, genome duplicate b): implicated via orthology, IEA based on PRKACA (Hsa)

Identifier: DOID:0070549
Synonyms: adrenal Cushing syndrome, due to PPNAD4; chromosome 19p13 duplication syndrome; PPNAD4
Parent terms: is a autosomal dominant disease; is a primary pigmented nodular adrenocortical disease
